# GATA4 (GATA binding protein 4)

Organism: Homo sapiens
Source: ChEA3 tissue library, skin
Content: genes co-expressed with the factor in samples of this tissue

Co-expressed genes (300):
NKX2-5, MNX1, E2F6P4, PRDM13, BARHL2, POU4F1, LBX1, HMX1, CDX2, HOXD13, AMOT, HEY1, RHOXF1P3, RP6-24A23.6, RPS2, HOXB9, RP11-415I12.2, PDX1, NKX2-4, IRS4, GBX1, CRYGD, PARP1, SPDYC, SHISA8,
RADX, RP11-345F18.1, DHFR, TOMM20, C19orf81, EXO1, CDC25A, ZNF768, TBX20, P2RX2, RPRM, GPC5, NKX3-2, SPINK2, MAGEA2B, CALCB, SMIM45, DSCR4, LRFN1, PNMA8A, FOXRED2, HOMER2P1, MAGEA2, CT45A5, CYP4F32P,
ALKAL1, BCOR, RPS4X, CSNK1E, IGLVIVOR22-1, SLAIN1, UTS2R, DARS2, PAGE5, ZNF703, QRFPR, NUP133, CT45A1, TAS2R2, KCNJ4, NCAPD3, HNRNPA1, MANEAL, CT45A3, CT45A10, EPHA7, MAGEA11, RBBP7, NAA11, MAZ,
RHOXF1P1, TEX19, AK2, SOHLH2, MAGEA3, RP11-761N21.2, MAGEA4, CSPG5, CT45A6, DTL, AD000091.3, ZCCHC12, NT5C1A, MAGEA12, RNF138, ABCC8, SERBP1, RPL39, NKX2-2, LA16C-60H5.7, CDC7, MAGEA6, CSAG1, CSAG2, EMX1,
HPCAL4, RBM11, HDAC1, USP1, NKRF, RP3-406C18.2, HNRNPA2B1, CDT1, RNF40, HOXA5, LHX1, XAGE1B, C2orf72, SMC1A, GSTM3P1, HAUS6, XAGE1A, ESX1, NKX6-1, IGHVII-44-2, PYCR2, NTMT2, RP11-218E15.1, DHX30, DUXAP8,
NUP62CL, HOXB4, MGAT2P2, COQ8A, RP11-341D18.5, CYCSP6, FANCI, FOXC1, FUZ, C1QL4, SLC25A24P2, HELT, PDXP, CRHR1, TEX36, NUP205, RBBP4, PAGE2, RPSA, ZNF503, OLIG2, ATP6V0E2, SAGE1, VENTXP3, CLEC4F,
RAC3, RASGEF1C, CSAG3, NCAPG2, HAND1, PPP1R8, MGAT2P1, PDIA2, MYBL2, UBE2SP2, PCDHB6, UCHL5, DIPK1B, HMGN1, CERS1, TCOF1, CCT4, FBXL21P, IQCJ-SCHIP1, CTD-2287O16.3, AC015922.5, RFC5, NUCLEOLIN, ANP32A, UBA2,
GALNT13, CCDC181, HBE1, CKB, MCM7, EIF3C, FOXR2, CT45A7, MIEF1, HOXB6, NKX2-3, FEN1, DUSP9, OR51B4, HOXB8, MCM2, NBEAP3, CT83, WT1, RPA2, LIN9, ARL14EPL, PRMT6, CSAG4, HNRNPU,
RUMY2, URAD, RACK1, NUP210, PHF6, GTSF1, HSPD1, NBPF6, RUMY4, RPRD1A, NPM1, AIFM1, PRSS30P, C1QBP, BEX2, RFC3, CIMAP1D, PRPS1, DIS3, KHDRBS1, HSP90AA1, NONO, SCML2, SNAP91, SOWAHA,
EEF2, HIRIP3, HBQ1, RPL6, SSX6P, CTB-52I2.4, GLO1, SEPHS2, CKS1BP3, C1orf35, PCDHB17P, HNRNPAB, MCM4, GSC, ANKRD34B, HES4, ARF1, HAPLN2, OR51B5, GDI1, RFC2, RP11-326I11.1, EEF1G, CHERP, ADAM11,
NRGN, PRPF19, SCML1, MCIDAS, RP11-167P23.4, PRKCSH, SFXN1, TENT5D, CBY2, EEF1A2, UBBP4, OR8G5, TAF5L, ISYNA1, RPL4, E2F6P3, EPHA6, ASB12, HTATSF1, NUCKS1, PVALB, SF3B3, USP19, PAICS, RP11-496I2.5,
SSX2B, HPRT1, AC005740.3, DHX9, CA8, PODXL2, TRAP1, MAGEC2, IPO9, HS6ST2, RRM2P3, CTAG1A, OR2W3, PAGR1, IARS2, TICRR, RPS7, RIPPLY2, SSRP1, FANCD2, CD70, LETM1P2, LIG1, GLA, AC087499.5
